# Tubulin gamma complex component family (TUBGCP)

Organism: Homo sapiens
Source: HGNC gene groups

References: PMID:11694571.

Members (5):
TUBGCP2, TUBGCP3, TUBGCP4, TUBGCP5, TUBGCP6

Identifier: HGNC group 2224
